CILIARY TRANSITION ZONE
Homo sapiens, Enrichr library COMPARTMENTS Curated 2025

Set type: proteins located in a subcellular compartment
Resource: https://compartments.jensenlab.org/Search

Genes (58):
- AHI1 (Abelson helper integration site 1)
- ARL3 (ARF like GTPase 3)
- B9D1 (B9 domain containing 1)
- B9D2 (B9 domain containing 2)
- BBS4 (Bardet-Biedl syndrome 4)
- BBS9 (Bardet-Biedl syndrome 9)
- CC2D2A (coiled-coil and C2 domain containing 2A)
- CC2D2B (coiled-coil and C2 domain containing 2B)
- CCSAP (centriole, cilia and spindle associated protein)
- CDKL1 (cyclin dependent kinase like 1)
- CEP131 (centrosomal protein 131)
- CEP290 (centrosomal protein 290)
- CETN1 (centrin 1)
- CFAP36 (cilia and flagella associated protein 36)
- CFAP410 (cilia and flagella associated protein 410)
- CFAP53 (cilia and flagella associated protein 53)
- CIBAR1 (CBY1 interacting BAR domain containing 1)
- CIBAR2 (CBY1 interacting BAR domain containing 2)
- CPLANE1 (ciliogenesis and planar polarity effector complex subunit 1)
- CPLANE2 (ciliogenesis and planar polarity effector complex subunit 2)
- DYNC2LI1 (dynein cytoplasmic 2 light intermediate chain 1)
- FAM161A (FAM161 centrosomal protein A)
- IFT122 (intraflagellar transport 122)
- IFT20 (intraflagellar transport 20)
- IFT52 (intraflagellar transport 52)
- IFT54 (intraflagellar transport 54)
- IFT57 (intraflagellar transport 57)
- IQCB1 (IQ motif containing B1)
- KIAA1549 (KIAA1549)
- KIFAP3 (kinesin associated protein 3)
- LCA5 (lebercilin LCA5)
- MAPRE2 (microtubule associated protein RP/EB family member 2)
- MKS1 (MKS transition zone complex subunit 1)
- NPHP1 (nephrocystin 1)
- NPHP4 (nephrocystin 4)
- PCM1 (pericentriolar material 1)
- POC5 (POC5 centriolar protein)
- RP1L1 (RP1 like 1)
- RPGRIP1 (RPGR interacting protein 1)
- RPGRIP1L (RPGRIP1 like)
- SEPTIN2 (septin 2)
- SPATA7 (spermatogenesis associated 7)
- SPTBN5 (spectrin beta, non-erythrocytic 5)
- TBCC (tubulin folding cofactor C)
- TCTN1 (tectonic family member 1)
- TCTN2 (tectonic family member 2)
- TMEM107 (transmembrane protein 107)
- TMEM17 (transmembrane protein 17)
- TMEM216 (transmembrane protein 216)
- TMEM231 (transmembrane protein 231)
- TMEM237 (transmembrane protein 237)
- TMEM67 (transmembrane protein 67)
- TMEM80 (transmembrane protein 80)
- TOPORS (TOP1 binding arginine/serine rich protein, E3 ubiquitin ligase)
- TSGA10IP (testis specific 10 interacting protein)
- TTBK2 (tau tubulin kinase 2)
- UNC119B (unc-119 lipid binding chaperone B)
- WDR19 (WD repeat domain 19)
